GO term: atrial cardiac muscle tissue morphogenesis
Species: Homo sapiens
Database: Gene Ontology annotations
Description: The process in which the anatomical structure of cardiac atrium muscle is generated and organized.
Identifier: GO:0055009
Synonyms: atrial heart muscle morphogenesis; atrial myocardium morphogenesis; cardiac atrium muscle morphogenesis
Parent terms: is a cardiac muscle tissue morphogenesis; part of cardiac atrium morphogenesis; part of atrial cardiac muscle tissue development
Aspect: biological process
Evidence codes: IEA electronic annotation; IMP mutant phenotype; ISS sequence or structural similarity

Genes annotated directly (5):
- BMP10 (bone morphogenetic protein 10): involved in, IEA; ISS PMID:10072785
- ENG (endoglin): involved in, ISS; IEA
- MYH6 (myosin heavy chain 6): involved in, IMP PMID:15735645
- NOG (noggin): involved in, ISS; IEA
- PROX1 (prospero homeobox 1): involved in, ISS; IEA
